Natural killer cell, Stomach, Gastric Adenocarcinoma
Homo sapiens, CellMarker 2.0

Cell Ontology: CL:0000623
Papers: Single-cell dissection of intratumoral heterogeneity and lineage diversity in metastatic gastric adenocarcinoma. Nature medicine 2021 (PMID 33398161) | Single-cell profiling of infiltrating B cells and tertiary lymphoid structures in the TME of gastric adenocarcinomas. Oncoimmunology 2021 (PMID 34513317)
Tissue: Stomach
Condition: Gastric Adenocarcinoma

Marker genes (8):
- FCGR3A (Fc gamma receptor IIIa): experiment (PMID 33398161)
- NKG7 (natural killer cell granule protein 7): experiment (PMID 33398161, 34513317)
- GZMB (granzyme B): experiment (PMID 33398161)
- PTPRC (protein tyrosine phosphatase receptor type C): experiment (PMID 33398161)
- CD3E (CD3 epsilon subunit of T-cell receptor complex): experiment (PMID 34513317)
- IFNG (interferon gamma): experiment (PMID 33398161)
- XCL1 (X-C motif chemokine ligand 1): experiment (PMID 33398161)
- NCAM1 (neural cell adhesion molecule 1): experiment (PMID 33398161)
